# PMC3047798__F1

Organism: Homo sapiens
Source: Harmonizome dataset PFOCR Pathway Figure Associations 2024
Set type: pathway
Association: protein-pathway associations extracted from figures in published literature
Measurement: association by literature curation

Ubiquitin-mediated regulation of the core Wnt pathway components APC, Axin and Beta-catenin (Pathway Figure Optical Character Recognition, )

Genes (7):
- SIAH1 (siah E3 ubiquitin protein ligase 1)
- LRP6 (LDL receptor related protein 6)
- USP15 (ubiquitin specific peptidase 15)
- TNKS (tankyrase)
- LRP5 (LDL receptor related protein 5)
- APC (APC regulator of Wnt signaling pathway)
- CTNNB1 (catenin beta 1)

Study: PMC3047798
Link: https://pfocr.wikipathways.org/figures/PMC3047798__F1.html
